# choreatic disease

Organism: Homo sapiens
Source: Alliance of Genome Resources disease annotations
Evidence codes: IAGP association of genotype and phenotype

A movement disease characterized by brief, semi-directed, irregular movements that not repetitive or rhythmic, but appear to flow from one muscle to the next.

Associated genes (6):
- GPR88 (G protein-coupled receptor 88): implicated, IAGP
- HLA-DQA1 (major histocompatibility complex, class II, DQ alpha 1): implicated, IAGP PMID:17559688
- HLA-DQB1 (major histocompatibility complex, class II, DQ beta 1): implicated, IAGP PMID:17559688
- HLA-DRB1 (major histocompatibility complex, class II, DR beta 1): implicated, IAGP PMID:17559688
- NKX2-1 (NK2 homeobox 1): implicated, IAGP; IAGP PMID:11971878; IAGP PMID:18788921; 2 more
- VPS13A (vacuolar protein sorting 13 homolog A): implicated, IAGP PMID:11381253

Further genes annotated to more specific terms (141):
- MT-ND3 (mitochondrially encoded NADH dehydrogenase 3)
- CAT (catalase)
- GJA1 (gap junction protein alpha 1)
- PDE9A (phosphodiesterase 9A)
- MEG3 (maternally expressed 3)
- PCP4 (Purkinje cell protein 4)
- NOG (noggin)
- FAS (Fas cell surface death receptor)
- MMP9 (matrix metallopeptidase 9)
- CAPN1 (calpain 1)
- CAPN11 (calpain 11)
- SIRT1 (sirtuin 1)
- PLS1 (plastin 1)
- PRNP (prion protein (Kanno blood group))
- OPA3 (outer mitochondrial membrane lipid metabolism regulator OPA3)
- FKBP2 (FKBP prolyl isomerase 2)
- DGCR5 (DiGeorge syndrome critical region gene 5)
- CREM (cAMP responsive element modulator)
- PACSIN3 (protein kinase C and casein kinase substrate in neurons 3)
- GPX6 (glutathione peroxidase 6)
- MTNR1A (melatonin receptor 1A)
- VPS13C (vacuolar protein sorting 13 homolog C)
- MT-CO2 (mitochondrially encoded cytochrome c oxidase II)
- CASP3 (caspase 3)
- HNMT (histamine N-methyltransferase)
- ABAT (4-aminobutyrate aminotransferase)
- LEP (leptin)
- CASP9 (caspase 9)
- PARP1 (poly(ADP-ribose) polymerase 1)
- TIMP2 (TIMP metallopeptidase inhibitor 2)
- KCNU1 (potassium calcium-activated channel subfamily U member 1)
- TUG1 (taurine up-regulated 1)
- NEAT1 (nuclear paraspeckle assembly transcript 1)
- SLC1A2 (solute carrier family 1 member 2)
- IL6 (interleukin 6)
- CAPN3 (calpain 3)
- SLC18A3 (solute carrier family 18 member A3)
- SETDB1 (SET domain bifurcated histone lysine methyltransferase 1)
- NRF1 (nuclear respiratory factor 1)
- CREBBP (CREB binding lysine acetyltransferase)
- CAPN2 (calpain 2)
- PPARD (peroxisome proliferator activated receptor delta)
- ATF1 (activating transcription factor 1)
- CASP8 (caspase 8)
- PPP1R9A (protein phosphatase 1 regulatory subunit 9A)
- PRKAA1 (protein kinase AMP-activated catalytic subunit alpha 1)
- YBX2 (Y-box binding protein 2)
- CAPN9 (calpain 9)
- GIT1 (GIT ArfGAP 1)
- MAP3K5 (mitogen-activated protein kinase kinase kinase 5)
- LCP1 (lymphocyte cytosolic protein 1)
- GSS (glutathione synthetase)
- DRD1 (dopamine receptor D1)
- EIF2AK2 (eukaryotic translation initiation factor 2 alpha kinase 2)
- PLS3 (plastin 3)
- DNAJB5 (DnaJ heat shock protein family (Hsp40) member B5)
- WIPI2 (WD repeat domain, phosphoinositide interacting 2)
- KDM5C (lysine demethylase 5C)
- JPH3 (junctophilin 3)
- GRIN2A (glutamate ionotropic receptor NMDA type subunit 2A)
- GSR (glutathione-disulfide reductase)
- BDNF (brain derived neurotrophic factor)
- PSMB9 (proteasome 20S subunit beta 9)
- FASLG (Fas ligand)
- IL6R (interleukin 6 receptor)
- BAX (BCL2 associated X, apoptosis regulator)
- KCNMA1 (potassium calcium-activated channel subfamily M alpha 1)
- HSPA8 (heat shock protein family A (Hsp70) member 8)
- CNTF (ciliary neurotrophic factor)
- UCP2 (uncoupling protein 2)
- HSPA4 (heat shock protein family A (Hsp70) member 4)
- NFE2L2 (NFE2 like bZIP transcription factor 2)
- HSPH1 (heat shock protein family H (Hsp110) member 1)
- GRIK2 (glutamate ionotropic receptor kainate type subunit 2)
- CYCS (cytochrome c, somatic)
- HTT (huntingtin)
- SIN3A (SIN3 transcription regulator family member A)
- TRIP10 (thyroid hormone receptor interactor 10)
- ACHE (acetylcholinesterase (Yt blood group))
- LINC00342 (long independently transcribed non-coding RNA 342)
- HAAO (3-hydroxyanthranilate 3,4-dioxygenase)
- RRS1 (regulator of ribosome synthesis 1)
- ELK1 (ETS transcription factor ELK1)
- DNAJB12 (DnaJ heat shock protein family (Hsp40) member B12)
- CAPN8 (calpain 8)
- MAP2 (microtubule associated protein 2)
- PPP1R1B (protein phosphatase 1 regulatory inhibitor subunit 1B)
- CNR2 (cannabinoid receptor 2)
- ATF2 (activating transcription factor 2)
- HSF1 (heat shock transcription factor 1)
- NPY2R (neuropeptide Y receptor Y2)
- SYNE3 (spectrin repeat containing nuclear envelope family member 3)
- ZDHHC13 (zDHHC palmitoyltransferase 13)
- FOXP1 (forkhead box P1)
- CTSH (cathepsin H)
- DNAJB14 (DnaJ heat shock protein family (Hsp40) member B14)
- VDAC2 (voltage dependent anion channel 2)
- E2F1 (E2F transcription factor 1)
- PTGS2 (prostaglandin-endoperoxide synthase 2)
- PRKN (parkin RBR E3 ubiquitin protein ligase)
- VDAC1 (voltage dependent anion channel 1)
- TFAM (transcription factor A, mitochondrial)
- PPARGC1A (PPARG coactivator 1 alpha)
- DUSP1 (dual specificity phosphatase 1)
- BCHE (butyrylcholinesterase)
- OPTN (optineurin)
- GPX1 (glutathione peroxidase 1)
- IGF1 (insulin like growth factor 1)
- WIPI1 (WD repeat domain, phosphoinositide interacting 1)
- HSPA2 (heat shock protein family A (Hsp70) member 2)
- CAPN12 (calpain 12)
- NGFR (nerve growth factor receptor)
- NCOR1 (nuclear receptor corepressor 1)
- GLUL (glutamate-ammonia ligase)
- MBP (myelin basic protein)
- XK (X-linked Kx blood group antigen, Kell and VPS13A binding protein)
- F2 (coagulation factor II, thrombin)
- PACSIN1 (protein kinase C and casein kinase substrate in neurons 1)
- HAP1 (huntingtin associated protein 1)
- NPY (neuropeptide Y)
- QPRT (quinolinate phosphoribosyltransferase)
- FKBP11 (FKBP prolyl isomerase 11)
- BCL2 (BCL2 apoptosis regulator)
- MFN1 (mitofusin 1)
- ZDHHC17 (zDHHC palmitoyltransferase 17)
- HSPA4L (heat shock protein family A (Hsp70) member 4 like)
- ITPR1 (inositol 1,4,5-trisphosphate receptor type 1)
- PACSIN2 (protein kinase C and casein kinase substrate in neurons 2)
- CREB1 (cAMP responsive element binding protein 1)
- DNAJB1 (DnaJ heat shock protein family (Hsp40) member B1)
- GRIN2B (glutamate ionotropic receptor NMDA type subunit 2B)
- MFN2 (mitofusin 2)
- SRSF6 (serine and arginine rich splicing factor 6)
- TBP (TATA-box binding protein)
- AGTR1 (angiotensin II receptor type 1)
- PNKD (PNKD metallo-beta-lactamase domain containing)
- VDAC3 (voltage dependent anion channel 3)
- APOA4 (apolipoprotein A4)
- POLG2 (DNA polymerase gamma 2, accessory subunit)
- DNAJB4 (DnaJ heat shock protein family (Hsp40) member B4)
- HPCA (hippocalcin)

Identifier: DOID:12859
Synonyms: BCH; benign hereditary chorea; benign hereditary choreas; BHC; Chorea; Chorea Disorder
Parent terms: is a movement disease; is a Dyskinesias
Child terms with annotated genes: neuroacanthocytosis (3); paroxysmal nonkinesigenic dyskinesia 3 (2); mitochondrial DNA depletion syndrome 16B (1); paroxysmal nonkinesigenic dyskinesia 1 (1); Huntington's disease-like 2 (1); 3-methylglutaconic aciduria type 3 (1); Huntington's disease (133)
